Organism: Homo sapiens
Source: miEAA, NPInter mature

microRNAs (3):
- hsa-miR-760
- hsa-miR-367-3p
- hsa-miR-192-3p

microRNA set: PBX3
